# ire1alpha

Organism: Homo sapiens
Source: Harmonizome dataset GeneRIF Biological Term Annotations
Set type: biological term
Association: gene-biological term associations from literature-supported statements describing functions of genes
Measurement: association by literature curation

Genes (14):
- CDC37 (cell division cycle 37, HSP90 cochaperone)
- CCNA1 (cyclin A1)
- SPARC (secreted protein acidic and cysteine rich)
- COPS5 (COP9 signalosome subunit 5)
- XBP1 (X-box binding protein 1)
- PRKDC (protein kinase, DNA-activated, catalytic subunit)
- CASP2 (caspase 2)
- ERN1 (endoplasmic reticulum to nucleus signaling 1)
- MIR1291 (microRNA 1291)
- RIGI (RNA sensor RIG-I)
- PER1 (period circadian regulator 1)
- HSP90AA1 (heat shock protein 90 alpha family class A member 1)
- GPC3 (glypican 3)
- RACK1 (receptor for activated C kinase 1)
